severe congenital neutropenia
Rattus norvegicus, Rat Genome Database disease ontology annotations

A neutropenia characterized by a maturation arrest of granulopoiesis at the level or promyelocytes and early onset of severe bacterial infections.

Identifier: DOID:0050590
Synonyms: congenital neutropenia; primary neutropenia; severe infantile genetic agranulocytosis; severe infantile genetic neutropenia
Parent terms: is a physical disorder; is a neutropenia
Child terms with annotated genes: severe congenital neutropenia 13 (1); severe congenital neutropenia 10 (1); X-linked severe congenital neutropenia (2); severe congenital neutropenia 7 (2); autosomal dominant severe congenital neutropenia (11); severe congenital neutropenia 5 (1); severe congenital neutropenia 3 (2); severe congenital neutropenia 6 (1); severe congenital neutropenia 4 (1)
Evidence codes: ISO sequence orthology; ISS sequence or structural similarity

Genes annotated directly (7):
- Hax1 (HCLS1 associated protein X-1): ISO from ClinVar
- Elane (elastase, neutrophil expressed): ISO PMID:10581030; ISO PMID:19620402; ISO PMID:21425445; 1 more
- Csf3r (colony stimulating factor 3 receptor): ISO PMID:11110716; ISO from ClinVar PMID:24753537 | disease progression, ISO PMID:16985178
- Gfi1 (growth factor independent 1 transcriptional repressor): ISS from MouseDO
- Fcho1 (FCH and mu domain containing endocytic adaptor 1): ISO from ClinVar PMID:32098969
- Jagn1 (jagunal vesicle mediated transporter 1): ISO from ClinVar PMID:25129144
- Tcirg1 (T-cell immune regulator 1, ATPase H+ transporting V0 subunit A3): ISO from ClinVar PMID:24753205

Further genes annotated to more specific terms (14):
Gata6, Srp68, Vps45, Tek, G6pc3, Srpra, Clpb, Vma22, Sec61a1, Cxcr2, Was, Pip4k2b, Hivep2, Srp54a
